Organism: Mus musculus
Source: miEAA, GO Annotations indirect mature

microRNAs (2):
- mmu-miR-1938
- mmu-miR-1953

microRNA set: molybdopterin cofactor metabolic process (GO:0043545)
